Organism: Mus musculus
Source: CellMarker 2.0
Tissue: Lung
Condition: normal

Marker genes (4):
- Cd34 (CD34 antigen): single-cell sequencing (PMID 28886383)
- Pdgfa (platelet derived growth factor, alpha): single-cell sequencing (PMID 28886383)
- Vcam1 (vascular cell adhesion molecule 1): single-cell sequencing (PMID 28886383)
- Wnt2 (WNT family member 2): single-cell sequencing (PMID 28886383)

Cell type: Lee et al.Cell.C, Lung
Cell Ontology: CL:0008019
Papers: Anatomically and Functionally Distinct Lung Mesenchymal Populations Marked by Lgr5 and Lgr6. Cell 2017 (PMID 28886383)
